Organism: Mus musculus
Source: Alliance of Genome Resources disease annotations
Evidence codes: IEA electronic annotation

Associated genes (1):
- Cdkn1c (cyclin dependent kinase inhibitor 1C): implicated via orthology, IEA based on CDKN1C (Hsa)

Disease: IMAGe syndrome
A syndrome that is characterized by intrauterine growth restriction, metaphyseal dysplasia, adrenal hypoplasia congenita, genital abnormalities and has material basis in heterozygous mutation in the CDKN1C gene.
Identifier: DOID:0050885
Synonyms: Adrenal Hypoplasia, Cytomegalic Type; IMAGE; intrauterine growth restriction, metaphyseal dysplasia, adrenal hypoplasia congenita, genital abnormalities; intrauterine growth retardation, metaphyseal dysplasia, adrenal hypoplasia congenita, and genital anomalies
Parent terms: is a syndrome; is a osteochondrodysplasia; is a Urogenital Abnormalities; is a Fetal Growth Retardation; is a Adrenal Insufficiency
